# KANK2

Organism: Homo sapiens
Source: Harmonizome dataset Pathway Commons Protein-Protein Interactions
Set type: interacting protein
Association: protein-protein associations from low-throughput or high-throughput protein-protein interaction data
Measurement: association by data aggregation

KN motif and ankyrin repeat domains 2.  (NCBI Entrez Gene Database, 25959)

Genes (873):
SH3RF1, KANK1, ETV3, CKAP5, ANXA2, ACTC1, MUC3A, HSPG2, RAB7A, RPA2, HNRNPF, KMT2A, IL1B, POLR1E, SNRPE, PRKAR2A, TUBB4B, KRT5, SND1, RPS10, CAVIN3, MAGEB10, AIMP2, FASTKD1, CEP55,
CSNK2B, ETV6, SNRPA, PA2G4, ARPC4, SIPA1, RUVBL2, CLTB, SIPA1L3, CCT4, PHB1, SEMG2, RRM1, ANXA1, ABRA, RIMS2, PRMT5, PRG4, DUSP15, PFDN2, DHX15, SYNE1, ZNF703, GOLGA2, RPS13,
GNL3, TLK2, NAPG, HOXB5, EXOSC1, PSMD13, PPIP5K2, MYO18A, UBD, PPP1CA, CCT2, EIF2S3, UBC, TAF2, EIF3F, PTCD3, SPAG5, PDIA6, PCBP2, COMT, EIF4E, DHX30, CACYBP, EEF2, PELP1,
NPM1, SACS, LRP1B, FAU, BPTF, ILF3, STRN4, COIL, RCC2, MYH7, MRPS34, ZNF638, ZFP91, GALE, DDX47, IFFO2, MPO, PSMB1, PGK1, MAP1A, KRT1, SSBP1, MYL12B, KRT10, VCL,
CREB3L2, SLC25A10, SEC61B, RCOR1, H4C6, NOP56, RPL28, MAP3K1, MTPAP, RPL31, ARFGAP1, MED1, EPN1, EPB41, RPS25, IGF2R, RPL14, ACACA, PIP, RPS16, EMG1, MRTFA, TTLL12, HSPA1B, EPS15,
HCFC2, PSMD11, KPNB1, TMEM131L, AP2A1, HSPB1, NDUFA2, KRT18, NAV3, BRD10, SRI, ZNF106, HNRNPC, ELAVL1, SF3B1, CLNS1A, ITGA4, CORO1B, WNK4, GTF3C3, ST6GALNAC6, FLNA, FASN, KIDINS220, ZNF541,
IMPDH2, RBM12, BMP2K, SETX, LOX, NPR1, ZSWIM9, RPS27L, ADNP, MRPS22, DYNC1H1, CTR9, VAPA, SBNO2, ZC3H18, MKI67, NUP210, FDFT1, RPL35, CROCC, ZBTB40, XKRX, RAB11FIP5, MYO1D, POLR2C,
KIAA0319, INSM1, PALD1, PSMC1, SPATA31H1, PSMA3, YES1, NDUFA5, ACSM2B, TGM2, USP48, BICRA, EIF5, CDC42EP1, TMPRSS11A, RFC2, TXN, ERBIN, PHGDH, PIGR, HNRNPK, PAFAH1B2, TPH1, STK31, FANCM,
SMAP2, NPC1L1, CSF1, MRPL13, RAP2B, NCOA3, PURA, GSTO1, AMBRA1, TUBB6, HDAC2, SPOUT1, CFL1, NEK9, NHP2, ARG1, ESR1, LCP1, NOS3, RBM14, SMYD4, PHF6, CNOT1, STRN, HIRA,
MDH2, SF1, PICALM, SMCHD1, SEC11C, SF3A3, VASP, TUBA4A, TRPM1, ESYT1, STXBP3, NOLC1, BZW2, RPRD2, NACA, TLK1, GART, FOXC2, MYL6, SEPTIN2, NRDC, LIMA1, FZR1, OPHN1, YWHAG,
UQCRFS1, MRGBP, CFAP91, PCNA, GNAI3, HNRNPCL1, AIFM1, LRBA, RBBP4, PRKCB, TRPS1, CBFB, SRSF9, NCBP1, ATM, TRAP1, CALCOCO2, KALRN, ENO1, NCOA2, DCAF7, FLNB, DENND6B, PSMA5, CCT5,
RBM39, AP2A2, CPNE1, VPS26A, FOSL2, DLD, MED12L, BAG2, VPS35, UBTF, IDI1, RPL27A, PSMA2, UBE2L3, NUP205, XRCC6, RSU1, RCC1, GTF3C2, MYH4, RALY, PSMB5, TDG, ANP32B, ZMYM4,
ZMYM3, NARS1, SUB1, PITX2, PRDX3, WIPF1, TRAK1, OBSCN, CTBP1, CSMD2, KARS1, CSE1L, PRR11, MYLK2, PPP2CB, USP10, FARSB, ZBTB18, TRABD2A, H2AC1, CAND1, RPLP0, MAP3K5, RTRAF, WDR18,
MATN4, HADHA, SDHA, SMN2, RPA1, ATP5PO, DIP2B, TPR, NOMO2, RPL17, H1-1, MYH7B, HADHB, MASTL, ERP44, PSMA6, RTCB, POLR1C, LDHB, LAMB1, ATP5F1C, GSN, TEX2, PRKAR1B, RPS11,
PI4KA, CAP1, SGO2, GDI2, CLIC2, MAP4, PHF20, HNRNPH2, PAICS, SMTN, STX4, GMPS, NCOA1, CLEC11A, DIAPH1, LSM12, PWP1, SNRPF, DIMT1, EPC1, POLR3A, VPS41, VMAC, TNFRSF18, ITGB1,
RPL6, RAD50, GPHN, ZMYM2, RPS7, NCOR1, EXOSC4, STAU1, RFC1, COPE, ST13, MRPL14, MSN, HNRNPDL, FZD10, NEFH, ESR2, ARB2A, DYNC1I2, AGK, RBFOX2, PPA2, LACTB, PSMB2, CAPZA1,
H1-5, MACF1, ZFR, DDX6, TPM3, DNAH8, ECPAS, EML3, APOBEC3C, ZNF586, RPL12, NDUFV2, RPL5, TNS2, LTF, GLUD1, MIB1, DYNC2I1, SRSF1, SAR1A, MAPRE1, MRPS6, RPL23, MUC5AC, CPSF6,
PDHB, ATP6V1B2, FLOT1, TENM2, ZNF740, DAB2, LAS1L, UBE2M, FRMPD4, ACLY, ALPK3, SEC23B, SLC3A2, SSB, ACOT13, AARS1, CCM2L, MYH10, TRRAP, AKAP8, AP2B1, PRPF4, DDX51, ZNF354B, GLRX3,
DYNLRB1, CPSF2, RAB5C, CPSF7, RPS18, RUNX2, TUFM, ABCF1, NECAP2, H2AC4, DYNC1LI2, NKRF, DDX18, RPL18A, IQGAP1, ALDH1B1, MCM4, OLA1, RPL4, PSMG1, FUS, MAP7D1, PKM, HMMR, RPL21,
SMARCA5, PDS5B, RPS2, DPM1, CLIC5, CNTRL, PPID, MRTO4, MYH13, ZC3HAV1, DYNC1LI1, RPL15, YWHAZ, COPB1, SKP1, CPT1A, CACNA1G, FSCN1, MAP3K7, C4A, HOXA10, KRT2, UBA1, FLOT2, MYBBP1A,
POLG, AGGF1, CNOT4, SNRNP70, PUF60, ABCA1, LCN12, OTUD4, HMGB1, NCOR2, STON2, RAG1, CLSTN1, PTBP1, CDK5RAP2, ZC3H7B, NUP155, SHROOM3, ZFHX3, H2AZ1, RPL36AL, EFTUD2, NRIP1, MRPS28, RPS4X,
ALYREF, AP4B1, RAB35, MYH9, C1QBP, RAP1B, EIF5B, GPR158, LBX2, MYO1C, CBX3, ESYT2, PPP2CA, PDHA2, HMGA1, H2AZ2, LDHA, MSH6, RRP12, AJAP1, CEP170, RPS21, ERLIN2, BAG6, SEC24C,
SNRPB, NUCLEOLIN, GAR1, RPS3, DIRAS2, FAF2, SCRIB, RRP1, KRT31, PML, NAPA, SUCLG2, MAST4, DYNC2I2, ATP5F1B, SNAP23, PLEKHH1, MLLT1, VPS28, ABCB1, PSEN1, RPL26L1, CORO1C, PDAP1, RPS17,
ZYX, GSTK1, AHNAK, CDV3, PRDX6, SDF4, TP53BP1, PADI2, SNRPD2, GEMIN5, PRMT1, PDLIM5, DCP1A, PTGES3, ACTR3, FEN1, PDLIM4, DENND3, PRRC2A, BRWD1, HSD17B4, IMMT, PTPN23, LGALS7B, TFRC,
H2BC12L, H2BC11, PSMG2, EIF2A, RRP1B, STOM, DYNLL2, PKP3, PPP2R1A, DHX58, EHHADH, CWC15, ARID4B, RPL10A, SACK1D, UBR3, MCF2L2, IL16, TBL2, NFIL3, ARHGEF1, TNR, SET, AKR1C1, HSPA5,
YAF2, RPS26, SAMD9L, RAC1, DBN1, BAIAP2L1, PFKL, GABRR1, NPTX2, SEPTIN9, MTRF1, EIF4A1, PDCD5, RPL13A, TTC9C, SYNCRIP, CAPZB, RBFA, ZZEF1, PSMD12, FERMT3, PLA2G4A, SLC25A1, KLF10, SPTBN1,
FAM117B, RBM28, AGPAT1, ADAMTS20, KIF12, NDUFA9, AIFM2, FTSJ3, YTHDF2, EIF3K, FMR1, IPO4, ITGAV, SRSF3, MFHAS1, MCM2, RPL29, SUPT5H, RUNX1, STRN3, CYBA, MED4, BROX, FBXO38, STIP1,
CNOT11, FRMD6, CNTN5, ARF6, SERPINH1, NAIP, HMGB2, USP39, ACTB, TARS1, GFPT1, AHNAK2, MIDEAS, ARL2, BUB1, GLCCI1, ITGA5, PURB, SUCLG1, ALDOA, H3-3A, HK1, YWHAH, RPS24, NOP58,
CGN, EXOSC10, ILK, LUZP1, TNPO1, DACT1, IPO5, PREX2, PSMC6, DCP1B, SRRM2, CKAP4, MAX, GTF3C4, USP15, NAA15, MAGI1, FN1, SRP14, EIF3B, DDX24, XPO1, ARID5B, QPCTL, TK1,
YBX1, DNAJB1, SHANK2, U2AF1, ABCA9, SMC6, EP400, KCNG3, CHAF1B, SENP3, NDUFS3, MYL4, YWHAQ, DDX50, ELFN1, RCOR3, CNN2, ATP6V1D, LGALS1, TPP1, RPL24, AFDN, RAB11B, EIF4H, SURF6,
STK25, XYLT1, YWHAB, RPL23A, MPP1, PLOD2, KDM1A, MORC3, GTF3C5, QKI, JUN, ARPC3, PRPS2, MCM3, PSMB3, USP36, PRPF19, LRRC59, RPN1, CTTNBP2NL, TLN1, MCM6, RPS23, PGD, NEBL,
POP4, TTC21B, RFX7, PPRC1, ACTBL2, LASP1, MRPS15, MOB4, RPL7, CENPV, SHE, ACACB, LIMS1, FXR2, ITGAL, RPL8, UBN1, MRPS23, UBA52, G6PD, DOK6, ACTN4, DEFA1, MDN1, CLTC,
CELF2, RAB10, FBXO30, ATP5F1A, TFAM, RNH1, RPS15, CIZ1, PFKP, RFC4, KNSTRN, GRK5, ZNF609, QARS, PPP2R3B, SNX19, IGF2BP3, KIF20B, MYC, RPL36, RPP30, BAHCC1, H2BC14, YWHAE, ANLN,
NAT10, EEF1B2, EPS15L1, MCTP2, RAE1, STRIP1, GTPBP4, DDX1, SNU13, GSK3B, NUP98, HSPA8, ZNF512B, CYP2U1, KPNA2, MED17, BAZ1A, TUBB3, MYH14, IGF2BP2, GRIP1, PDCD10, SPTBN2, AP2M1, UBE2N,
XRCC5, BCLAF1, SNRPD3, ZW10, CSNK2A1, RALGAPA1, PSMD2, RPL7A, DYNLL1, GCC2, POM121, CALD1, CDC26, DNAJB12, RBM10, SEC22B, HDAC1, SQOR, TKT, PGAM5, RPS9, WDFY3, RPLP2

Link: http://www.ncbi.nlm.nih.gov/gene/25959
